Organism: Homo sapiens
Source: Gene Ontology annotations
Aspect: biological process
Evidence codes: IMP mutant phenotype

Genes annotated directly (1):
- MAP4 (microtubule associated protein 4): involved in, IMP (occurs in retinal pigment epithelial cell) PMID:23572511

GO term: negative regulation of non-motile cilium assembly
Any process that stops, prevents or reduces the frequency, rate or extent of non-motile cilium assembly.
Identifier: GO:1902856
Parent terms: is a negative regulation of cilium assembly; is a regulation of non-motile cilium assembly
Regulates: negatively regulates non-motile cilium assembly
